GO term: endoplasmic reticulum
Species: Candida tropicalis MYA-3404
Database: Gene Ontology annotations
Description: The irregular network of unit membranes, visible only by electron microscopy, that occurs in the cytoplasm of many eukaryotic cells. The membranes form a complex meshwork of tubular channels, which are often expanded into slitlike cavities called cisternae. The ER takes two forms, rough (or granular), with ribosomes adhering to the outer surface, and smooth (with no ribosomes attached).
Identifier: GO:0005783
Synonyms: ER
Parent terms: is a intracellular membrane-bounded organelle; part of cytoplasm; part of endomembrane system
Child terms with annotated genes: rough endoplasmic reticulum (1); endoplasmic reticulum subcompartment (22); endoplasmic reticulum protein-containing complex (8)
Aspect: cellular component
Evidence codes: IEA electronic annotation

Genes annotated directly: located in, IEA (27):
ARE2, ARV1, BIG1, CSH3, CTRG_00002, CTRG_00434, CTRG_01390, CTRG_02189, CTRG_02445, CTRG_02752, CTRG_02976, CTRG_02977, CTRG_03653, CTRG_04055, ERG2, GPI19, GPI2, JEM1, KSR1, MNS1, OLE1, OLE2, OST1, PDI1, SEC20,
SEC61, SPT14

Further genes annotated to more specific terms (24):
- CTRG_04345 (uncharacterized protein)
- CTRG_00151 (mannose-ethanolamine phosphotransferase)
- ALG6 (dolichyl-P-Glc:Man(9)GlcNAc(2)-PP-dolichol alpha-1,3-glucosyltransferase)
- MCD4 (mannose-ethanolamine phosphotransferase)
- SRP101 (Signal recognition particle receptor subunit alpha)
- CTRG_00428 (GPI-anchor transamidase subunit)
- SAC1 (phosphatidylinositol-3-phosphatase)
- SPC3 (signal peptidase complex subunit)
- WBP1 (dolichyl-diphosphooligosaccharide-protein glycotransferase)
- CTRG_05471 (uncharacterized protein)
- CTRG_00131 (glycosylphosphatidylinositol-alpha 1,4 mannosyltransferase I)
- ALG8 (dolichyl-P-Glc:Glc1Man(9)GlcNAc(2)-PP-dolichol alpha-1,3-glucosyltransferase)
- ERO1 (ER oxidoreductin)
- CTRG_04572 (dolichyl-diphosphooligosaccharide-protein glycotransferase)
- CTRG_04730 (GPI-anchor transamidase)
- CTRG_03082 (uncharacterized protein)
- GWT1 (glucosaminyl-phosphotidylinositol O-acyltransferase)
- CTRG_02830 (uncharacterized protein)
- CTRG_05556 (GPI-anchor transamidase subunit)
- SPC2 (signal peptidase complex subunit)
- CTRG_03284 (tricalbin)
- MDM34 (ERMES complex subunit)
- CTRG_04392 (ERMES complex Ca(2+)-binding regulatory GTPase)
- CTRG_04406 (trans-2-enoyl-CoA reductase (NADPH))
